# increased size of the proximal tubule

Organism: Xenopus laevis
Source: Xenbase phenotype annotations

An increase in the size of the proximal tubule.

Genes whose perturbation gives this phenotype (2):
- tsc1.L (TSC complex subunit 1 L homeolog): morpholino injection PMID:24733901
- tsc1.S (TSC complex subunit 1 S homeolog): morpholino injection PMID:24733901

Identifier: XPO:0103740
Synonyms: enlarged proximal tubule
